Organism: Caenorhabditis elegans
Source: Gene Ontology annotations
Aspect: molecular function
Evidence codes: IBA biological aspect of ancestor

Genes annotated directly (3):
- K08E4.2 (Glycolipid transfer protein domain-containing protein): enables, IBA
- tag-296 (Glycolipid transfer protein domain-containing protein): enables, IBA
- Y82E9BR.14 (Glycolipid transfer protein domain-containing protein): enables, IBA

GO term: ceramide 1-phosphate binding
Binding to ceramide 1-phosphate.
Identifier: GO:1902387
Parent terms: is a phospholipid binding; is a anion binding; is a ceramide binding
